GO term: regulation of kinase activity
Species: Homo sapiens
Database: Gene Ontology annotations
Description: Any process that modulates the frequency, rate or extent of kinase activity, the catalysis of the transfer of a phosphate group, usually from ATP, to a substrate molecule.
Identifier: GO:0043549
Parent terms: is a regulation of phosphorylation; is a regulation of transferase activity
Child terms with annotated genes: negative regulation of kinase activity (72); positive regulation of kinase activity (127); regulation of lipid kinase activity (4); regulation of protein kinase activity (222)
Aspect: biological process
Evidence codes: IDA direct assay; ISS sequence or structural similarity

Genes annotated directly (5):
- EMP2 (epithelial membrane protein 2): involved in, IDA PMID:18469192
- LDB1 (LIM domain binding 1): involved in, ISS
- LDB2 (LIM domain binding 2): involved in, ISS
- NEK7 (NIMA related kinase 7): involved in, IDA PMID:12840024
- RPS6KB1 (ribosomal protein S6 kinase B1): involved in, IDA PMID:19864428

Further genes annotated to more specific terms (238):
ZNF622, GCKR, MIDN, KSR1, SFN, ADCY8, GTF2H1, PDCD10, JAK2, CDC25A, DIRAS3, PILRB, NPPA, NOLC1, FLT1, LMO4, RBL2, TNFRSF10B, CDKN1A, LATS1, HERC5, AKT1S1, NRG1, CARD14, CDK5R2,
GADD45A, ABI1, RBL1, MMD, PPIA, SOCS5, SYAP1, TNFRSF1A, PIK3CA, DYNAP, MYCNOS, STK11, EZH2, DNAJA1, HGS, SNX9, LYN, TLR3, CDK12, RAP2C, CDKN2A, HIPK3, ZFYVE28, TNFRSF1B, LAT,
PDGFB, CDC25C, DBNDD2, STK38, MST1R, HNRNPU, HMGA2, MRNIP, MT3, LTB, IRGM, ECT2, PTPRJ, TRIB1, ADIPOQ, CEP85, CDC37, MMD2, CD300A, TPX2, PRKAR2B, IRAK4, CEACAM1, SESN2, TENM1,
TIGAR, PRKAR1B, COPS8, TARBP2, STOX1, STRADA, S100A12, DEFB114, CALCA, PRKAR2A, FLT3, PTPN22, TPD52L1, AGT, RASSF2, CCNK, TNFSF15, SIRT1, MAPK8IP1, TFAP4, PSMD10, RAP1A, CSF1R, ACP4, MT-RNR1,
CASS4, LCP2, IRAK2, ERRFI1, EEF1A2, NEK10, MAP2K2, NEDD9, CDK5RAP1, PAQR3, PTK2B, SNX6, RIPK1, SOCS4, DAPK1, ETAA1, PRDX3, CDK5RAP3, STRADB, PIK3CG, PIK3R6, RAPGEF2, PRKN, NPRL2, MAP3K7,
DEPTOR, TLR6, TAOK3, ELANE, CCNG1, ITGB1BP1, PTPN1, TAF7, GPRC5A, SMG8, IRAK1, ALS2, IP6K2, RTRAF, PYCARD, ZGPAT, RHOA, PIK3R5, NHERF1, INCA1, SASH1, CIB1, CCDC88A, MYD88, TSG101,
ZNF16, DIPK2A, BLM, MAP2K3, CHMP6, RB1, APC, FGF2, LATS2, FGFR1, PDCD4, PDGFRB, AGAP2, PIBF1, EREG, ANGPT1, CHRNA7, UNC119, SERTAD1, TMIGD1, YWHAG, TRIB3, ZFP91, LTBR, RIPK3,
FGF1, BCCIP, CDKN3, ERBB2, PRLR, CAMKK2, FGF18, LEP, RASGRP1, CORO1C, DOK7, GAS6, AIDA, MST1, PTK6, VPS25, ADCYAP1, CCNT2, ADARB1, CARD10, THY1, CCNT1, CDC6, DUSP7, WNT5A,
TSPYL2, RAP2B, PKIA, CRIPTO, FGR, MAP2K1, TRAF2, IGF1, UVRAG, TAB2, CDKN1B, PKMYT1, CEP43, LILRA5, TRAF4, MAP3K4, PRKAR1A, RGS14, SRCIN1, TRIB2, JTB, PPM1E, LTA, TOM1L1, DSTYK,
CHP1, PTPRC, FIRRM, CIMAP3, CCNE2, CACUL1, CCNY, TNFRSF10A, CDK5R1, DDR2, KIF14, GSKIP, MTOR
